Organism: Homo sapiens
Source: Enrichr library PFOCR Pathways 2023
Set type: genes read from a pathway figure of a published paper
Resource: https://pfocr.wikipathways.org/

Genes (14):
- CCL7 (C-C motif chemokine ligand 7)
- CCR1 (C-C motif chemokine receptor 1)
- CXCL1 (C-X-C motif chemokine ligand 1)
- CXCL2 (C-X-C motif chemokine ligand 2)
- CXCR2 (C-X-C motif chemokine receptor 2)
- FAS (Fas cell surface death receptor)
- IFNAR1 (interferon alpha and beta receptor subunit 1)
- IFNAR2 (interferon alpha and beta receptor subunit 2)
- IFNG (interferon gamma)
- MMP1 (matrix metallopeptidase 1)
- MMP12 (matrix metallopeptidase 12)
- MMP1A
- MMP2 (matrix metallopeptidase 2)
- MMP7 (matrix metallopeptidase 7)

Gene list: PMC6720954 F1
Study: PMC6720954
